Disease: Autosomal dominant intermediate Charcot-Marie-Tooth disease type B
Species: Homo sapiens
Database: Orphanet rare diseases and associated genes
Description: A rare hereditary motor and sensory neuropathy characterized by intermediate motor median nerve conduction velocities (usually between 25 and 45 m/s) and signs of both demyelination and axonal degeneration in nerve biopsies. It presents with mild to moderately severe, slowly progressive usual clinical features of Charcot-Marie-Tooth disease (muscle weakness and atrophy of the distal extremities, distal sensory loss, reduced or absent deep tendon reflexes, and feet deformities). Other findings include asymptomatic neutropenia and early-onset cataracts.
Identifier: ORPHA:100044
Parent terms: is a Autosomal dominant intermediate Charcot-Marie-Tooth disease

Associated genes (1):
- DNM2 (dynamin 2): disease-causing germline mutation(s), PMID:15731758 PMID:20614582
